RP11-36C20.1
Homo sapiens, miEAA, NPInter mature

microRNAs (13):
hsa-miR-141-3p, hsa-miR-143-3p, hsa-miR-6504-3p, hsa-miR-200a-5p, hsa-miR-3064-3p, hsa-miR-665, hsa-miR-326, hsa-miR-138-2-3p, hsa-miR-6088, hsa-miR-4770, hsa-miR-362-5p, hsa-miR-145-3p, hsa-miR-5195-3p
